Organism: Mus musculus
Source: miEAA, miRWalk GO mature

microRNAs (16):
mmu-miR-124-3p, mmu-miR-133b-3p, mmu-miR-15a-5p, mmu-miR-17-5p, mmu-miR-181a-5p, mmu-miR-190a-5p, mmu-miR-200a-3p, mmu-miR-223-3p, mmu-miR-297a-5p, mmu-miR-301b-3p, mmu-miR-30e-5p, mmu-miR-324-3p, mmu-miR-340-5p, mmu-miR-34b-5p, mmu-miR-362-5p, mmu-miR-9-5p

microRNA set: GO0002089 lens morphogenesis in camera type eye
